Relations of Homo sapiens PALS1 in MSigDB transcription factor motif sets, through Pathway Commons

PALS1 has its expression controlled by AHR; ATF2; CEBPA; GATA1; HNF4A; HOXA4; JUN; LEF1; NFE2; NFIL3; NRF1; PAX2; PDX1; POU2F1; SP1; VSX1.